positive regulation of vasculature development
Danio rerio, Gene Ontology annotations

Any process that activates or increases the frequency, rate or extent of vasculature development.

Identifier: GO:1904018
Synonyms: up regulation of vasculature development; up-regulation of vasculature development; upregulation of vasculature development
Parent terms: is a positive regulation of developmental process; is a positive regulation of multicellular organismal process; is a regulation of vasculature development
Regulates: positively regulates vasculature development
Child terms with annotated genes: positive regulation of angiogenesis (22)
Aspect: biological process
Evidence codes: IMP mutant phenotype

Genes annotated directly (1):
- ccm2 (CCM2 scaffold protein): acts upstream of or within, IMP PMID:33301422

Further genes annotated to more specific terms (22):
- apela (apelin receptor early endogenous ligand)
- aplnra (apelin receptor a)
- aplnrb (apelin receptor b)
- egfl6 (EGF like domain multiple 6)
- elavl1a (ELAV like RNA binding protein 1a)
- elmo1 (engulfment and cell motility 1 (ced-12 homolog, C. elegans))
- emilin2a (elastin microfibril interfacer 2a)
- emilin2b (elastin microfibril interfacer 2b)
- fgf1a (fibroblast growth factor 1a)
- gata2a (GATA binding protein 2a)
- itgb1a (integrin subunit beta 1a)
- kdr (kinase insert domain receptor (a type III receptor tyrosine kinase))
- kdrl (kinase insert domain receptor like)
- mtdhb (metadherin b)
- oxtra (oxytocin receptor a)
- ptger3 (prostaglandin E receptor 3 (subtype EP3))
- rapgef3 (Rap guanine nucleotide exchange factor (GEF) 3)
- si:ch211-167j9.5 (si:ch211-167j9.5)
- sirt1 (sirtuin 1)
- tek (TEK tyrosine kinase, endothelial)
- utp15 (UTP15 small subunit processome component)
- vegfaa (vascular endothelial growth factor Aa)
